159 min post first-cleavage Ce
Caenorhabditis elegans, WormBase development annotations

The time period encompassing the 159th minute post first cleavage at 20 Centigrade with respect to Sulston's lineage tree.

Identifier: WBls:0000270
Parent terms: is a occurrent; is a C. elegans life stage occurring during gastrulation; part of gastrulating embryo Ce

Genes expressed at this stage: WBPaper00040986 (100):
alr-1, aptf-4, attf-2, B0310.2, C25D7.10, C50F7.5, cdc-5L, ceh-21, ceh-27, ceh-32, ceh-36, ceh-43, ceh-6, cep-1, cnd-1, cwn-1, dhhc-10, die-1, dpl-1, dsl-1, dve-1, eef-1A.1, egl-27, egl-5, elt-1,
elt-2, elt-6, elt-7, end-1, end-3, eor-1, F16B12.6, F21D5.9, F38C2.7, fkh-4, gadr-1, glp-1, his-72, hlh-1, hlh-26, hlh-3, hmg-1.2, hmg-11, hnd-1, hsp-3, irx-1, isw-1, lin-1, lin-11, lin-13,
lin-26, lin-39, lir-2, lsy-27, mab-5, madf-10, mep-1, mir-57, mml-1, moe-3, myrf-2, nfyb-1, nhr-2, nhr-25, nhr-57, nhr-68, nhr-69, nhr-79, nob-1, pal-1, pax-3, pbrm-1, pes-1, pgp-2, pgp-3,
pha-4, R144.3, rbm-26, ref-1, ref-2, saeg-2, sdc-2, sdz-28, sdz-38, sea-1, skr-8, sma-9, sup-37, swsn-7, T22C8.3, tbx-11, tbx-37, tbx-38, tbx-8, tbx-9, tlp-1, tps-2, unc-130, zip-9, ZK185.1
